Organism: Mus musculus
Source: TFLink, small- and large-scale evidence (part 1 of 4)

Targets (11921):
Zfp292, Ece2, Taf3, Caml, Ppif, Pgpep1, Rybp, Tamm41, Acly, Eed, Blvra, Cstf3, Traf1, Ddx1, Glrx5, Papola, Ubr4, Rhbg, Asns, Usp22, Cpap, Slc6a16, Prtg, Ero1a, Foxm1,
Npw, Pak1, Recql5, Lpl, Il27ra, Impa2, Rabep1, Uqcrb, Plch2, Acad9, Pglyrp1, Diaph3, Nup93, Ptgs2, Gpatch8, Col6a6, Lzts1, Ccdc74a, Map2k2, Plp2, Klhl34, Rnf150, Abce1, Onecut2, Gna12,
Tpst2, Apod, Rhbdd2, Wdr53, Fam98a, Clptm1, Artn, Lef1, Ciao3, Nfkb1, Smim5, Tango2, Zfp763, Tanc1, Cnppd1, Pex10, Tgm2, Stard4, Ago3, Syt3, Ankrd28, Selenot, Pnpo, Nmd3, Csf2ra,
Tifa, Iqsec1, Barhl1, Klhl21, Kdm1b, Cisd3, Cmklr1, Dus3l, Hmgb1, Tram1, Zfp972, Sgip1, Mcat, Ramp1, Tmem14a, Ly75, Spire2, Fes, Izumo1, Asb10, Zbtb16, Med18, Ankrd63, Rpap2, Smap2,
Rnf38, Grk6, Dsp, Zfp940, Dnajc6, Cfap184, Cdc42bpb, Hr, Fbxo45, Rasl11b, Il6ra, Nyap1, Cfap74, Srpk2, Sall3, Limk1, Gja4, Hnrnpm, Dnajc24, Gm10643, Spsb4, Naa50, Mamdc4, Spdl1, Crip2,
Diras2, Cdnf, Coro6, Zdhhc3, Ccdc163, Mov10, Fkbpl, Noc2l, Apip, Mrpl46, Ap1s1, Ahsa1, Tjp2, Slc25a25, Slc39a4, Lnx1, Pomp, Eif2b1, Arf4, Dio3, Bcar1, Sdc4, Fbxw9, Ca13, Supt5,
Cldnd1, Mmp25, Gtf2f1, Cxxc5, Irak2, Flrt3, L3mbtl4, B4galt3, Plbd1, Dhcr7, Necap2, Zfp932, Incenp, Coasy, Rasgrp1, Cd81, Gemin7, Utp3, Fam185a, Ap5s1, Bpgm, Cckbr, Ndnf, Ngdn, Gabpb1,
Haus1, Med21, Sidt1, Slc44a5, Terb1, Eif4g2, Scn2a, Rapgef4, Triap1, Trim8, Prcc, Cdk10, Zdhhc20, Sugp1, Prpf8, Lrrc9, Agrp, Mtr, Cracd, Fzd1, Dedd, Lin9, 4930558K02Rik, Serpine2, Cpsf6,
Mmp16, Babam2, Chka, Art3, Msantd3, Elp1, Nsg2, Zfp362, Npr1, Bphl, Sh3bp4, Ggps1, Ino80b, Psmd7, Zfp414, Lars2, Nr1d2, Gm3468, Fam133b, Sv2b, Pcdhga7, Bend7, Zfp956, Atp5mj, Psme3ip1,
Hmgcl, Kcnj2, Ssh3, Cdh18, Glrx, Rarb, Lin7a, Eif4e, Apbb2, Coq6, Nrxn2, Luc7l3, Pck2, Barx2, Tma7, Zfp1006, Zfp960, Pbxip1, Stk3, Akirin1, Ccdc63, Dlk1, Stard8, Zfr2, Nek4,
Usp27x, Calb1, Cnp, Armc9, Acy1, Dpm3, Errfi1, Rnf41, Cabp1, Slc44a2, Gpr176, Adck5, Mfsd6, Prpf4b, Prkra, Cadm1, Tnfsf13, Ttc1, Usp10, Tagln3, Dicer1, Ncf2, Cisd1, Slc25a10, Ube2g2,
Prorp, D16Ertd472e, Hmg20a, Tfb2m, Deptor, Lhfpl3, Pan3, Hyou1, Mob1a, Ric3, Bbip1, Fndc1, Lrrc4b, Nrg2, Maff, Prkcq, Nfkbie, Pes1, Slc45a3, Slmap, Ptch1, Coxfa4l3, Zfp777, Prss36, Mcidas,
Tomm22, Rtkn, Mrps31, Lman1, Ffar2, Paqr9, Ttll10, Pmf1, Ndufa10, Pdgfb, C1galt1c1, Psmd11, Reep2, Ncoa7, Slc7a5, Gyg1, Sec22a, Gm3604, Pdcd7, Atxn10, Clk1, Cenph, Ptk2, Smyd2, Dtx1,
Igfals, B3gnt2, Prex2, Ppp2r1b, Gm28047, Pcdh19, Ywhah, Mrpl10, Rab9, Exosc10, Ska3, B3gat2, Ift80, Spindoc, Tmem98, Nudt16l1, Sin3a, Gabbr1, Adamts14, Npm1, Coprs, Tomm7, Bola2, Erc2, Rtn4rl2,
Greb1, Ergic1, Stx3, Afdn, Fgfr4, Vwf, Limk2, Bzw1, Sash1, Cert1, Nkpd1, Adar, Pfdn4, Tnfaip8l2, Nedd1, Cd83, Mcm10, Tmem9, Odad4, Mapre1, Dgki, Cdh7, Lmln, Foxb2, B3galt6,
Npc1, Tspo, Tatdn2, Tex11, Rps26, Cbx5, Rcl1, Anapc15, Rab3c, Xtbd1, Pcmt1, Klhl29, G2e3, Crybb3, Ptges, Cops9, Shfl, Gin1, Gfer, Tuft1, Lclat1, Rabl3, Rps17, Surf4, Aup1,
Wiz, Arpin, Fam8a1, Uqcc4, Rigi, Eef1e1, Myo15a, Tgfbr1, Rpl39, Prrc2b, Ap1ar, Cadm4, Usp42, Tgif2, Bbs9, Dclk2, Grem2, Marf1, Slc35b1, Kif17, Nr4a2, Lzic, Wnt2b, Med20, Pfkl,
Usb1, Vipr1, Cdc14b, Catsperz, Nufip1, Psmb9, Tars1, Tm7sf2, Fus, Gtf2h5, Ankrd34b, Tcf4, Cramp1, Gm9945, Ccdc87, Suox, Gas2l3, Gldn, Gtf3c2, Mark1, Mybbp1a, Dmwd, Ddx54, Htra2, Adgb,
Use1, Prdm15, Pgap2, Bora, Cox5a, Trmt112, Brinp3, Kcnj8, Cd99l2, Dnase2a, Wdr19, Actr1b, Smg1, Prdx3, Klhl35, Sem1, Nbea, Tmem59l, Ppil3, Unc5cl, Cks2, Paics, Vamp4, Jdp2, Itm2b,
Chmp3, Echdc2, Mxra8, Usp43, Zfp526, Ankrd34a, Il12b, Dnm1l, Zdhhc17, Zfp282, Ehhadh, Rab3il1, Efna1, Tsc1, Xylt1, Hoxd13, Atp5po, Rpa1, Pcif1, Fbxl14, Fahd1, Slc12a9, Rps6ka2, Nfasc, Arih1,
Rassf8, Ccdc127, Slc49a3, Hat1, Nme5, Cryl1, Slc39a7, Kcnab2, Rfng, Adamts9, Acad8, Slc22a5, Smim17, Tmem178b, Shc2, Otulin, Brd10, Fbxo6, Zfp638, Coq10b, Gli2, Itga2, Ap5m1, Wasf2, Ncln,
Grip1, Alg12, Fbxo48, Ankmy2, Ptprj, Rad54b, Sumo1, Tgs1, Dnm1, Atf2, Clhc1, Smad3, Scn8a, Lrrc8b, Hibadh, Ift27, Ptpn5, Flnb, Nup37, Nrtn, Vars1, Hif1an, Gcat, Evpl, Cntrl,
Rpn1, Ankrd35, Mef2a, Rasgrf1, Cep152, Parg, Cnot9, Cryzl1, Naa20, Rtn4, Dcbld2, Uggt1, Chic1, Kcnh1, Pdcl, Garem1, Aldh6a1, Dnajb4, Rtcb, Tmem59, Auts2, Gng12, Adprh, Pde4dip, Tcaf1,
Ppp1cb, Taf9, Smad7, Dnd1, Ing5, Ciao2a, Rbm4b, Cdk6, Sass6, Tap2, Nfkbia, Rpl18a, F5, E130116L18Rik, Selenov, Stim2, Pag1, Nsmce3, Odr4, Hacd3, Pih1d1, Hdac6, Spata24, Zfp637, Gnb1,
Zmynd19, Stn1, Foxk2, Parpbp, Myl6, Akirin2, Rpl26, Lama5, Kmt2a, Kcna7, Napb, Cnpy3, Chchd1, Nup210l, Gpr45, Csde1, Smarcb1, Pde1b, Aebp1, Zfp422, Cttn, Sdc3, E4f1, Psma3, Rmc1,
Kif23, Edaradd, Nkrf, Ppp2r5d, Tor1b, Tmem14c, Zfp111, Crcp, Nr5a2, Cdk2, Trmt44, Bmp2k, Cntnap2, Vps51, Pdzd7, Ap1m2, Hltf, Guf1, Prkcg, Ptk2b, Accsl, Bola1, Edn3, Abcd1, Prok2,
Mrtfa, Zfp488, Wdr83, Katnbl1, Tpbg, Npy4r, Pskh1, Srsf2, Atp12a, Usp8, Fam216a, Ddr1, Scfd1, Tmem87b, Slc7a2, Mroh8, Pid1, Arhgef6, Stum, Mtch2, Pnma2, Ndufa6, Rpl34, Fanci, Prdm16,
Zscan29, Fam222b, Ssna1, Top3a, Aph1a, Ptgr2, Hgsnat, Raver1, Dhdds, Ccdc78, Manbal, Srebf1, Slc25a5, Casz1, Mgst1, Madcam1, Orc1, Plcxd2, Esam, Inhbb, Tdrd1, Txndc9, Septin2, Ifngr1, Ubap2,
Atat1, Spc24, Dimt1, Drd2, Kctd20, Elk4, Rab1a, Tpgs2, Ssu72, Plaat5, Mettl25b, Itga7, Sack1g, Tmem222, Mindy1, Slc22a23, Elovl6, Gtpbp8, Adam11, Asap1, Arhgap42, Morc2b, Arhgef5, Cops7a, Pde12,
Zup1, Pcdh1, Palm3, Cnot6l, Sh3rf3, Cnga3, Secisbp2, Eya4, Stradb, Agbl2, Amot, Cript, Cplx3, Gm11042, Ccdc9, Lgals7, Yjefn3, Fktn, Csnk2a2, Bin3, Dyrk1a, Fbxl13, Sema4f, Cpne1, Araf,
Fat1, Grin3b, Nsdhl, Fbln1, Dync1li2, Flywch1, Calm1, Dbnl, Nab2, Cox5b-ps, Cxxc1, Sec31a, Entpd8, Fhl2, Sesn3, Trim68, Necab2, Gpr108, Dtx2, Mad1l1, Wdpcp, Kcnq5, Foxc2, Edil3, Nod2,
Dad1, Epn2, Ccnc, Aktip, Katnip, Rpl22, Slc35e3, Hspa12b, Eeig1, Polr2l, Dph1, Trim26, Polr3e, Prss48, Cers6, Ppp1r15b, Get4, Pigf, Tcam1, Thy1, Nipbl, Amacr, Mcu, Gcnt1, Adsl,
Sec61a1, Plpp2, Klk8, Emc3, Acp6, Abca17, Gstp2, Pdp2, Scrt1, Mat2a, Naa38, Paip2b, Kif1c, Ube2w, Abcb10, E130208F15Rik, Nol7, Polr2j, Helz, Sypl1, Kif1b, Zfp1005, Zbtb45, Hbs1l, Dynll2,
Parp4, Dtd2, Golim4, Slc35e4, Minpp1, Cadm3, Kcnb2, Pvr, Arpc1a, Pagr1b, Podxl, Fam204a, Rbsn, Bdkrb2, Tbc1d10b, Zbtb42, Fam174c, Cartpt, Nprl2, Lefty2, Sox11, Clybl, Bcl11b, Caprin2, Frem3,
Slc22a7, Ndst1, Rpl7, Uaca, Urgcp, Ndc1, Nsmaf, Pycr2, Lmnb1, Cog7, Nrbp1, Abr, Zeb2, Itpr1, Rgs9bp, Gadl1, A130057D12Rik, Tcp11l2, Pir, Wbp1, B3gat3, Chrnb4, Nudt16, Adgra1, Abcc8,
Gpr156, Fgf14, Rnf4, Acox3, Efcab10, Elob, Abt1, Upp1, Tmem169, Becn1, Stmn2, Ubiad1, Pum2, Dennd6b, Pcgf6, Ppp5c, Glrb, Pard6a, Adam15, Rsrc1, Zfp207, Stxbp2, Zkscan2, Naa35, Tpi1,
Paxx, Bscl2, Wnt10b, Grm1, Pawr, P2rx5, Srf, 2310022A10Rik, Abcg8, Bmp8b, Srr, Megf6, Btf3l4, Nptxr, Mamstr, Atp2b4, Ciao2b, Trex1, Vat1l, Mapk1, Fam13c, Slc44a3, Trp53rka, Tnks, C2cd3,
Nprl3, Gpatch3, Krt7, Bet1l, Washc2, Ephb3, Ppfia1, Spink2, Gjb6, Zfp57, Ifi30, Actl6b, Nap1l1, Rsu1, Tuba1c, Zfp668, Epha10, Aloxe3, P4ha3, Lzts3, Inip, H2ac25, Slc35c1, Atg9b, Nhlrc1,
Ttf2, Gzf1, Ywhaz, Mettl6, H4c1, Prss44, Bcl2l1, Tex19.1, Mtg2, Mcph1, Ncaph, Tmem11, Itga1, Phldb3, Zdhhc21, Kif18a, Tsen2, Zdhhc23, Pebp1, Tubgcp5, Fam181b, Pgm3, Txndc12, Lss, Gtf2a1l,
Stau2, Fth1, Faap24, Epm2aip1, Tssk3, Arhgap27, Impdh2, Polr1a, 4930550C14Rik, Laptm4a, Nynrin, Filip1l, Tbc1d14, Dnah7a, Anxa11, Zbtb18, C1qtnf4, Dmac1, Nsa2, Supt7l, Sfxn1, Gle1, Ikzf4, Wipi2, Snx18,
Slc6a2, Spon1, Tinagl1, Dtl, Med10, Tipin, Aass, Tor4a, Slc18a2, Mtrf1, Rpl17, Cbln1, Mapk1ip1l, Tsga10, Rimbp2, Vdac1, Mapk8ip1, Pak5, Relb, Ctso, Ppp2cb, Hspa4, Xxylt1, Gtpbp6, Ccnd2,
Unk, Tmem67, Thbs3, Tarbp2, Tmed9, Rfc5, Pi4kb, Nanog, Skor2, Fbxl6, Clcc1, Nnt, Tbrg1, Six6, St7l, Eif3a, Gtf2i, Ggh, Pigo, Gm5784, Fkbp15, Hmgcs1, Ndrg4, Aar2, Rprd2,
Slit3, Klhl22, Sim1, Ints3, Gpn1, Kbtbd3, Nup153, Ryr1, Hars2, Mmgt1, Atrx, Foxp2, Iars2, Slc6a15, Spryd3, Setd7, Septin9, Hnrnpc, Gm7008, Acadvl, Zfp827, Cyyr1, Ccnyl1, Mrpl15, Abcf3,
Yaf2, R3hcc1l, Aasdhppt, Cul5, Slc4a4, Ncbp2, Pqbp1, BC051142, Akt1, Pcdhgb2, Bcl2, Erc1, Raet1d, Pdzd11, Zdhhc6, Gm15446, Vps4b, Mrpl38, Prkab2, Espn, Myl12a, Hs3st2, Zbtb7b, Eapp, Dnmt3b,
Scaf11, Uqcrh, Pank2, BC049762, Nfix, Fam227a, Ptma, Slc25a1, Ice1, Gria2, Myl9, Znhit1, Rlim, Sec24a, Tprg1l, Qtrt2, Cnot8, Cth, B4galt4, Rsl24d1, Dmbx1, Hbegf, Arl2, Adra1a, Efcc1,
Oat, Gsto2, Mettl5, Fam76b, Sin3b, Casp6, L1td1, Ddx19a, Pkd2l2, Ppp1r3c, Haus2, Polr1g, Pigv, Kif21b, Ppara, Ints2, Ppard, En1, Eipr1, Prss38, Dzip1l, Mbd3, Snrpe, Fkbp11, Col4a3,
Lin54, Rps9, Gtf2e2, Pex11g, Dmgdh, Gdpd1, Micu2, Kbtbd4, Cggbp1, Lrif1, Layn, Ksr2, Tada3, Cnksr1, Hmgcr, Bri3, Sh3glb2, Pa2g4, Hmbs, Cdh13, Tyms, Ppp2r5e, Satb2, Ube2t, Ankrd24,
Tob2, Lysmd4, Pdss1, Atp5f1b, Tbk1, Engase, 2510039O18Rik, Fnbp1l, Fdft1, Snap29, Caap1, Smpd2, Phactr2, Dusp19, Dapp1, Sgta, Gcc1, Cbln3, Uba3, Rgs2, Pdcd10, Abhd13, Rps6ka1, Rassf2, Gm26620,
Scand1, Ttc21a, Pafah1b2, Nkd1, Pcdhga1, Fcor, Atp8b2, Alkbh6, Ppdpf, Fgf15, Rpl31, Sec31b, Tia1, Snx19, Manea, Bcor, Zfand4, Nphp1, Eif2ak1, Fam161a, Zfp976, Pno1, Tcf20, Nxnl2, Unc93b1,
Flna, Whrn, Trim24, Fbl, Bclaf3, Sfi1, Casp9, Mark2, Slc7a4, H2-Q6, Rev1, 3300002I08Rik, Pou4f1, Erp29, Dcdc2a, Atp2a3, Sspo, Tbx5, Phf1, Rnf20, Capstert, Prkaa2, Pramel13, Nlrp6, Apela,
Ramp3, Bard1, Nox4, Mmd, Ucp2, Cilk1, Nadk, Ebf2, Slc60a1, Lhpp, Cep78, Calcoco2, Fam120b, Fbxo38, Ehd4, Slc35b3, Rhbdf2, Snrpa1, 4930522L14Rik, Srp72, Psmd2, Lhfpl5, Gins3, Gprin1, Lonrf1,
Mmd2, Pkib, Mdm4, Zbtb20, Kcnip1, Ndc80, Lrrtm3, Smpd5, Net1, Abhd4, Pak2, Fbxo11, Gipc2, Tshr, Trp53rkb, Lrrc3, Leo1, Adcyap1r1, Eif3b, Carmil1, Tigd5, Barx1, Atpsckmt, Gtse1, Mpp2,
Ildr1, Sltm, Maged1, Isca1, Slc9a8, Hypk, Ankfy1, Phip, Pole, Rab11fip3, Rab3gap2, Rtn3, Abcc10, Macrod2, Smad4, Surf6, Tm2d3, Olfm1, Cbarp, Lamp5, Tmem8b, Kctd10, Ech1, Zfand2a, Alg8,
Spidr, Psma5, Aqp11, Dcakd, Rasa3, H2ac20, Mcub, Kifc1, Zfp874b, Spring1, Slc35b4, Eaf1, Mastl, Ctns, Cul1, Hadh, Aqp3, Coq4, Rprd1b, Copg1, Eef1akmt2, Efemp2, Onecut1, Arhgap31, Egr3,
Rab11b, 2210418O10Rik, Ccdc77, Zfp809, Ctu1, Foxp4, Pde5a, Hnrnpu, Adamtsl1, Usp25, Med30, Ube2k, Shc3, Hpca, Marchf9, Ndrg3, Stx16, Ccr10, Trp53i11, Eif4e2, Crot, Gulp1, Fgfrl1, Gstp3, Cwf19l1,
Kpna1, Cmip, Ptgfrn, Slc35f1, Zc3h4, Rev3l, Eif3h, Entrep3, Cd247, Urah, Serpine1, Cfl1, Trib1, Sema4b, Alad, Wdr86, Gorasp1, Slc33a2, Tacc3, Plekhg3, Hoxd3, Spmip11, Chadl, Vps37d, Hus1,
Wapl, Vps13c, Gpr19, Sfxn5, Nup205, Dok5, Mak, Rexo4, Atp1b2, Keap1, Rgl2, Ptp4a1, Esr2, Dusp7, Cenpn, Pknox1, Mfsd1, Vcf2, Pld3, Hdac4, Ndufv3, Romo1, Tmem39b, Anks3, Tmem126a,
Ccdc181, Cnih3, Bloc1s2, Pdcd2, Snrpa, Pdzd8, Vma12, Fan1, Cox16, Ndufc2, Kazn, Usp39, Noa1, Avpi1, Cxcl3, Tmem150c, Tmem50b, Tspear, Snx17, Vstm4, Espl1, Cald1, Psmd1, Pcdhga3, Rspry1,
Pusl1, Suclg1, Slc5a6, Cluh, Chst14, Npy2r, Spin1, Gstm7, Zc3h11a, Col4a1, Mrpl23, Tm9sf4, Rassf1, Coxfa4, Depdc1a, Ift88, Pfkfb4, Ddx52, Cyb561, Tnpo3, Rnf213, Asic3, Wrn, Snx21, Mrpl2,
Pld6, Brd4, Bcat2, Wbp11, Pcdhga10, Acot12, Nt5c3, Rapgef6, Stmn1, Disc1, Srsf1, Htr1b, Wdr70, Mecr, Unc45a, Adarb1, Ifrd1, Tmx3, Zmiz1, Rabl2, Hck, Pdk3, Ipo13, Alkal1, Arfip2,
Arpc5l, Cecr2, Ccl25, Eef1akmt1, Zfp830, Unc13d, Zbed6, Rpl3, Park7, Adprs, Mtln, Jpt2, Tmem266, Zfp11, Cdkl5, Plcb4, Suz12, Myo1d, Tmub2, Suv39h1, Maml2, Eif3d, Usp6nl, Med12, Hectd3,
Foxj2, Ift172, Abcb9, Gm10300, Haus3, Itm2a, Six3, Polr1h, Rps5, 1700028K03Rik, Irf8, Lrmda, Ca9, Zfp644, Zfp217, Arhgap19, Coro1c, Odf2, Glt1d1, Sphk2, Parp10, Ncapg2, Ell3, Ddt, Plgrkt,
Lrrn2, Cplane1, Arhgef11, Pdcd2l, Rrp1b, Zfc3h1, Ern1, Sema6a, Hsd17b8, Pdxp, Tomm20, Cfap61, Ostm1, Chchd4, Gm9776, Tmem132d, Eps15l1, Sertad2, Bbs7, Fbxo21, Slc27a3, Orc2, Psma4, Chd1l, Rpl38,
Hibch, Atf1, Irx2, Saal1, Rbbp4, Clta, Ndufa5, Bend3, Itgbl1, Rassf3, Pidd1, Rars1, Lbp, Arid1a, Synj2, Cers1, Bmp4, Degs2, Tmem126b, Als2, Adamts4, Dusp6, Inf2, Ero1b, Hlcs,
Zzz3, Crim1, Rnf113a1, Slc38a2, Nedd4l, Ptges3, Rmi1, Dbx1, Zfp692, Crat, Ttl, Samd14, Gls2, Pbx4, Fbxw5, Cln8, Ddx55, Rpl27, Spaca9, Prkd3, Gab1, Dner, H2ac7, Prx, Dlgap4,
Tmem141, Ptges2, Inka1, Exoc3l, Atp6v0a4, Acvr2b, Ablim3, Samd12, Hadhb, Frmpd4, Rbm12b1, Zfp30, Anapc10, Napepld, Hmga1, Sgsm2, Ldhb, Pyurf, Tenm3, Washc5, Rcan3, Fbxo31, Fem1b, Mthfd2l, Draxin,
Slc6a9, Zc3h12b, Esd, Me1, Pwwp2a, Cfap263, Whamm, Agpat3, Mapre3, Spef1, Ldlrad3, Igf2, Tep1, Osgep, Pdss2, Csmd2, Heatr5b, 2200002D01Rik, Gon4l, 4930544D05Rik, Zfp169, Ccdc86, Wnt7b, Exoc7, Zfp369,
Zfp367, Fip1l1, Drc10, Cgref1, Krt8, Gnl3l, Vcf1, Nol4l, Ndufb5, Mterf4, Cfap251, Atn1, Mgat5, Vdac3, Fbxl15, Ift70a2, Pou5f1, St3gal4, Snapc5, 2410137M14Rik, Cemip, Idh1, Mta3, Rgs20, Eif2d,
Tshz1, Kpna4, Glrx2, Lrp3, Atp7a, Rbm17, Rnmt, Tex22, Camkv, Gm2a, Clcnka, Krt13, Zfp444, Yju2b, 2810408A11Rik, Stam, Mex3d, Eva1c, Ift74, Dpysl2, Nptx2, Acot11, Tmem132a, Cd164, Rab5b,
Gls, Spop, Ca4, Chst15, Nucks1, Atp5if1, Hoxd10, Rnf34, G6pdx, Rnf157, Zcrb1, Zfp566, Clstn1, Fam168b, Cdc42ep5, Trmt10a, Klf5, Aplp1, Nkx1-1, Dyrk2, Pcdhgc3, Mllt3, Tex2, Larp4b, Ewsr1,
Dnmt3a, Ube2d2a, Fcsk, Hdac7, Zfas1, Wdr73, Nxf1, Cenpk, Fgf9, Slc29a1, 3110082J24Rik, Mrps12, Btbd10, Zmat1, Myl12b, Igfbp6, H2ac6, Sart3, Derpc, Ccdc68, Alg1, Utp14a, Rbm15b, Rnf121, Mtor,
Dnaja3, Mfsd11, Helz2, Xndc1, Rad51, Sri, Nsd3, Nbr1, Khdrbs3, Cdk19, Zic4, Las1l, Tssc4, Dbt, Gpr39, Rps3a1, Phf23, Tns1, Meiob, Abca2, Pitpnm2, Ldhal6b, Spp1, Peli1, Sult4a1,
Pkm, Stimate, Gpr158, Coro7, Nfkbiz, Fmc1, Polr1c, B9d2, Chst11, Ttc14, Camk1d, Sufu, Fam131b, Psrc1, Atxn2, Rnf145, Hoxc8, Fbxo39, Igfbp5, Anapc13, Nos1, Mageb3, Cog5, Tardbp, Wdr6,
Pnpla7, Ccdc116, Itga3, Zfp180, Xrn1, Ppm1d, Sap25, Eef1d, Elavl1, Adck1, Ino80c, Vcp, Acat3, Asph, Rab35, Kbtbd12, Zhx3, Naglu, Fastkd2, Cdh11, Tdp1, Hagh, Lsm7, Slc29a4, Arhgap12,
Cstf2, Txnl4a, Pdia6, Xkr5, Fance, Zbtb24, Lbr, Slc10a3, Pars2, Tmem219, Unc119b, Pdlim4, Lmbrd2, Nars1, Poc1a, Shroom1, Zp3, Ccnl2, Tbl1xr1, Cdk5, Wdr43, Ski, Tuba1a, Ddc, Cerk,
Rrs1, Speg, Dlk2, A530084C06Rik, Slc27a2, Haus4, Oxsr1, Zfp558, Snx8, Tmem19, Rbms2, Selenoh, Trappc11, Mccc2, Wdcp, Cuta, Spast, Ptprb, Med17, Rmnd1, Tex14, Gpc1, Lmtk2, Trmt2a, Ncaph2,
Mmp14, Ppp2ca, Mat2b, Plaur, Hspa1b, Rsrp1, Actr3, Agpat5, Trim11, Hsd17b10, Cdkn2d, Got1l1, Nabp1, Stk10, Arid3c, Arhgef40, Cyba, Padi4, Rab24, Dtx3l, Uhrf1, Zfp318, Nuf2, Ndufs4, Gda,
Rpl13a, Pwwp3a, Cdk5rap1, Usp53, Stip1, Ogg1, Gpat3, Selenbp1, Actr3b, Stk31, Msto1, Slc12a4, Selplg, Ereg, Atp6v1a, Lipe, Rgs6, Ints11, Rab10, Abtb1, Itga2b, Erp44, Ism2, Hadha, Fdxr,
Polr3b, Cox5b, Plau, Plppr4, Ulk3, Ddx51, Xkr6, Pgs1, Polb, Pyy, Hmx1, Kif13b, Gm5468, Tomm70a, Pura, Rps6ka3, Mro, Cyp1a1, Zfp503, Trmo, Piga, Atg5, Rela, Vgll2, Usp34,
Cenpw, Tal1, Csnk1g3, Ints5, Phospho2, Tinf2, Mrps21, Cdip1, Sbno2, E2f1, Lrrfip2, Ckap2l, Trak2, Ssmem1, Cyb561d2, Aph1c, Dgkg, Snx3, Actn4, Sir2l1, Gmeb1, Ly6g6d, Zfp946, Ap2a2, Ubqln2,
Zfp39, Edc4, Nckipsd, Osbpl9, Elmo2, Os9, Ccn1, Zfp970, Pfkfb2, Hmgn5, Pomgnt1, Fzd3, Lrp10, Noc4l, Ube2d2b, Tsnaxip1, Ankle1, Casp3, Slc24a4, Pklr, Zfp382, Idh3a, Rell1, Gm20422, Rnf212,
Gabra1, Ubqln4, Slc25a40, Fads2, Rasal3, Gfus, Atm, Ca14, Dpy19l3, Slx1b, Prr5l, Vps26a, Acp2, Clcn7, Neurod4, Pom121l2, Grsf1, S100a1, Fbxo3, Dph7, Ccnjl, Ahrr, Pom121, Ctnna3, Pex5,
Nacc1, Egf, Pias4, Wfs1, Zfp825, Rpl30, Nudt1, Mrto4, Atf4, Foxo4, Osbpl5, Lrrc2, Mrm2, Morf4l2, Ddx39b, Vwa3b, Acap3, Brme1, Chsy1, Zfp771, Zfp81, Tmem45a, Spint2, Rnf19a, Chrna3,
Wnt4, Tfpt, Rhbdf1, Bltp3b, Nt5c3b, Cyp7b1, Csnk2b, 9130008F23Rik, Arid3b, Arhgap39, Srsf6, Fancc, Rpp30, Nudc, Zfp748, Eci2, Rnaseh2a, Cdk9, Tnc, Mpnd, Shmt1, Zfp775, Nedd9, Psmc2, Efr3a,
Prelid2, Usp15, Gprasp3, Rbbp5, Rhbdd3, Elp6, Tmem50a, Cldn23, Il11ra1, Tspan13, Pcgf1, Sumo2, Dcaf8, Dgat1, Cradd, Pfdn1, Zfp106, Egfr, Mroh1, Iqcg, Drc1, Ncald, Tigar, Pptc7, Zdhhc5,
Sack1h, Caskin1, Taf13, Gdnf, Mxi1, Fbxw4, Eif4a2, Ank1, Katna1, Laptm5, Zswim9, Ascl5, Fhdc1, Tube1, Cavin3, Vps13d, Ndfip1, Rnf25, Mutyh, Gphn, Rfx6, 2610008E11Rik, Prkx, Nos1ap, Clxn,
Ndn, Tnfaip8l1, Ahi1, Tmem179b, Klhdc8b, Pcdh15, Six1, Enpp4, Ighmbp2, Nfkb2, Nsun5, Cope, Itpkc, Klhl10, Slc66a2, Sptssb, Acaa1a, Atp5mc2, Cwc25, Mpp7, Gm10308, Gng4, Cptp, Bbs1, Ulk2,
Stx8, Bckdha, Ndrg1, Smim12, Nme7, Tubgcp2, Sun1, Gdi1, Tex10, Rab11a, Aamdc, Arhgef7, Rbfa, Ttll13, Kdm4c, Plcxd1, Nucb2, Pld5, Socs4, Cenpt, Ncbp3, Il22ra1, Cnot6, Dpp10, Mpped2,
Spg11, Ltbp1, Taf11, Rrbp1, Trim25, Slc17a5, Efhd2, Zrsr2, Xpo6, Tut1, Larp4, Inpp5k, Narf, Armc2, Garre1, Stc2, Acat2, Dexi, Slc2a3, Uhrf2, Agpat4, Cdc123, Trps1, Ralgps2, E2f3,
Gpr139, Lratd1, Map2, Polr2a, Entrep1, Tmem128, Mrps22, Copz2, Ubxn11, Chchd3, Rb1, Etfrf1, Washc3, Sycp2l, Carns1, Slc25a27, Nap1l4, Nr0b1, Emsy, Hsp90b1, Mapk15, Slitrk3, Zfp821, Ipo4, Emd,
Gnl2, Dffb, Sox14, Prox1, Lgi4, C1qtnf2, Hexa, Wac, Iba57, Rap1gap, C2, Zfp511, Esf1, Ddx19b, Brwd3, Smyd5, Ccsap, Efnb3, Usp24, Vwa2, Tnrc6c, Thoc6, Mkln1, Khnyn, Sv2a,
Bach2, Nvl, Pi4ka, Mrpl20, Nudt4, Pccb, Kcnj4, Scn3b, Snx12, Pigl, Mras, Slitrk5, Smchd1, Spon2, Ubr1, Atp8a1, Atp5mc1, Epor, Nup214, Dhx32, Prkaa1, Megf9, Foxc1, Pip5k1c, Srrm2,
Mreg, Mcemp1, Cdh22, Tfeb, Tpcn2, Kdelr3, Rab21, Hfe, Gpr101, Adam33, H2ac18, Ppp1cc, Nisch, Trappc3, Fbxo46, Wwp2, Mettl14, Cenpa, Pak3, Slco4c1, Nckap1, Nkain1, Rac1, Prmt2, Raf1,
P2rx7, Lrrc8d, Cryzl2, Cep162, Rtl5, Nop58, Scin, Rnf8, Sirt4, Vdr, Srxn1, Eif3j2, Nup42, Mzf1, Copz1, Tspoap1, Tfdp2, Fam220a, Scpep1, Csf1, Nono, Ipo8, Gmip, Snta1, Dock4,
Capn15, Mrpl13, Krt17, Taf1b, Api5, Katnb1, Rbm46, Ing3, Dmac2l, Gstm5, Rsph3a, Col13a1, Pitpnm1, Zfp710, Arhgef16, Psd, Sf3a1, Plxna3, Gm10447, Mettl15, Plcd1, Tmcc1, Tent5d, Rptor, Srgap3,
Mtus2, Lrp5, Hilpda, Gna13, Tigd3, Pdcd11, Cybrd1, Sorbs2, Thbs4, Ppp2r1a, Polr2h, Ssrp1, Trim16, Xkr8, Jpt1, Gm5447, Psmc3, Lins1, Pcdhac1, Thrap3, Ddx56, Dld, Skp2, Rbm15, Dnajb2,
Ntng1, Emc8, Glp1r, Kiss1r, Atg10, Nicn1, Per3, Chtop, Drgx, Mrps2, Slc26a6, Med13, Dph2, Rae1, Zfp597, Pnkp, Coro1a, Kcnb1, Farsa, Ckmt1, Tatdn1, Pja2, Tmc6, Mospd3, Rab5a,
Tbl3, Tspyl4, Spred1, N4bp2l1, Tex261, Tbc1d10a, Cks1b, Rpap3, Sumf2, Src, Zfp738, Lrrc51, Phyh, Zfp715, Pou4f3, Rpp21, Lrrc24, Mideas, Mrps18b, Zfp560, Lingo1, Golgb1, Tcerg1, Tesk2, Rgs7,
Six4, Trpc6, C1qbp, Spesp1, Tmx1, Ap5b1, Gga1, Klhl7, Sugt1, Arhgap45, Icmt, Lhx9, Hells, Ubr2, Cfap44, Smarca4, Rabgap1, Cbr1, Stx6, Dhfr, Zdhhc13, Arb2a, Uggt2, Atg14, Mvb12b,
Ttc28, Prex1, Rnf114, Ncor2, St6galnac3, Knl1, Zar1, Mdfi, Prkce, Krt222, Tkt, Coa5, Rnf103, Klhl36, Mlf1, Parp9, Rbfox2, Scrn2, Nsl1, Tmem248, Angel1, Nktr, Lamp2, Chmp7, Slc13a3,
Xbp1, Extl1, Kri1, Cdk16, Ppfia3, Eif5, Crispld2, Dync1li1, Lyn, Phkg1, As3mt, Shkbp1, Mkks, Pygo2, Etfbkmt, Ror2, Mrpl48, Ddb2, Zfp407, Fbxo24, Mgat4a, Brd1, Wars1, Pkn1, Gm9978,
Topbp1, Smndc1, Plpp6, Zfp35, Sema3b, Igf1, Trappc12, Lhfpl2, Palm, Znrf1, Cat, Bcap29, Asxl2, Evc2, Plek2, Galr2, Lsm5, Srrt, Rab23, Frg1, Kif6, Ccnh, Fbxl3, Rheb, Ackr3,
Kcng1, Zdbf2, Zbtb22, Pdlim1, Tbxa2r, Gstm4, Rxfp3, Colgalt2, Ikbkg, Borcs8, Pdia3, Hexd, Papss1, Qtrt1, Mboat7, Ntpcr, Frat2, Cdh24, Prdm1, Tacr1, Prickle4, Preb, Mrpl21, Cobll1, Tmtc3,
Map3k12, Tapbp, Vamp2, Cd63, App, Mrpl52, Neu1, Hmgxb3, Rcor1, CK137956, Hsd3b7, Trim59, Tcf19, Bcl6, Dnajc13, Orc6, Elp3, Calhm5, Cdc73, Tmem161a, Cdc50a, Ecsit, Vps26b, Dmtf1, Il12rb2,
Lamb3, Snrpd1, Chd2, Tmem125, Sepsecs, Glt28d2, Gltp, Ckap5, Ppp1r3b, Arhgap33, Akap5, Map3k1, Psmd3, Pax3, Mogs, Ubl4a, Syvn1, Pabpc1, Steap1, Rbm19, Rps7, Mettl25, Ndufs2, Adcy3, Abcb6,
Gm13283, Mrpl14, Dalrd3, Pus1, Brca1, Pcnp, Cflar, Krtcap2, Sh3bp2, Zfp954, Slc37a3, Ddb1, Tpra1, Pde11a, Nags, Tecpr2, Opa1, Emid1, Tafa3, Scn1b, Hdhd5, Pabpc1l, Dlgap2, Wdr3, Hmx3,
Pank4, Tbc1d22a, Hsd17b4, Nmrk1, Zfp608, Ube2f, Eral1, Trp53bp1, Cdk2ap1, N4bp2l2, Atad2, Rusf1, Cep97, L3mbtl2, Lcor, Abraxas1, G3bp1, Rab32, Akap1, Snx4, Lrrc15, Pycr3, Usp36, Mylip, Samm50,
Creld2, Dync1i2, Aldoa, Spag9, Zfp689, H2ac23, Spty2d1, St3gal3, Sowahd, Lpar3, Plod2, Sacm1l, Thpo, Egln2, Smpd4, Zmym4, Polr1f, Atf7, Adora2b, Lonrf2, Cdca7, Bloc1s3, Yes1, Wls, Lyst,
Gm26965, Prmt9, Cog8, Cpd, Zmynd12, Adgrl2, Pik3r3, Rab33a, Vill, Atl3, Tle2, Marchf4, Pex11b, Gtf3c1, Stil, Matn2, Slc25a33, Snx22, Mief2, Nfxl1, Fn3k, Zbtb40, Ascl1, Adnp, Ada,
Cxxc4, Ociad1, Rpl29, Begain, Denr, Zfp296, Luzp2, Stk24, Nup133, Socs2, Drc11, Fign, Spmip7, Phf24, Sox6, Slc4a2, Adamts3, Kif19a, Grhl3, Cacng7, Tmem38a, Tor1aip2, Lacc1, Cnot1, Prkcsh,
Mgmt, Macrod1, Ss18, Nav2, Ppp2r2d, Baz1a, Cplane2, Ophn1, Kif11, Supt20, Xpo7, U2surp, Selenow, Aars2, Mboat2, Ezh2, Fbxo43, Or52n4, Zgrf1, Hs3st5, Lrrk1, Baz2b, Lfng, Snapc2, Kdelr1,
Utp15, Ntn3, Doc2g, Aars1, Alg5, Atxn7l3, Tnks2, Gm16253, Gem, Tmem184a, Rab36, Zbtb37, Mdn1, Xab2, Ppp1r12a, Etnk1, Mn1, Psmd8, Fgf22, Pus10, Glud1, P2ry2, Srfbp1, Gon7, Psmd9,
Bap1, Ncan, Hand2, Tmbim1, Lemd2, Rnf11, Zfp810, Ptpn11, Exog, D3Ertd751e, Ube2e3, Abracl, Shisal1, Nes, Nherf1, Lyplal1, Fbrsl1, Mtch1, Tbl2, Tuba4a, Rex1bd, Cwc15, Irf7, Zbtb26, Tyw2,
Suv39h2, Atg12, Nhlrc3, Homez, Ctnnb1, Slc1a4, Hint2, Pcdh7, Tmem38b, Gm266, Prm2, Mok, Med31, Zmat2, Tacr2, Bend4, Ppm1f, Alms1, Nfu1, Mcl1, Tfip11, Cebpz, Slc52a3, Ccdc148, Puf60,
Zfp428, Inka2, Inpp5f, Mtfr2, Psip1, P3h4, Itgav, Gng8, Fam13a, Traip, Gbp4, Trp53inp1, Dkc1, Dnajc14, Pdxk, Unc13a, Tmem145, Phactr1, Mcrip2, Zfp706, Zdhhc18, Ankrd9, Cd320, Kcna1, Ints6l,
Syt13, Zfp808, Abcb7, Ssc4d, Tjp3, Dnajb1, Gm20695, Spo11, Fbxo42, Gemin8, Glt8d2, Axdnd1, Slc6a8, Rnf31, Ifih1, Sdr39u1, Kat5, Neurl1b, Col26a1, Grid1, Gpr20, Fdxacb1, Tlx3, Alas1, Adra2b,
Nudt17, Creb3l2, Glmp, Rgs8, Ing4, Mospd2, Pigm, Nifk, Apobec3, Ggct, Cars2, Ufsp2, Qpctl, Impact, Spats1, 4931422A03Rik, Ndor1, Kcnk13, Selenom, Cacna1g, Manba, Lck, Ubxn6, Tph2, Vgll3,
Tbc1d24, R3hcc1, Kcnt1, Ptpn12, Drc8, Cox18, Znrf2, Dsg2, Prss42, Gdap1l1, Cbx1, Syt1, Rpl32, Rbm7, Fgfr2, D2hgdh, Rraga, Hs3st1, Aldh4a1, Rbbp8, Zfp933, Rbm22, Sptb, Mob4, Ap3s1,
Col27a1, Scp2, Tab1, Rab3b, Mc5r, Lats2, Peg3, Dcun1d5, Anxa2, Pet117, Srsf7, Arih2, Cyp2r1, Lmf2, Cpe, Htr5b, Il10ra, Atp13a3, Eif4ebp1, Zfp704, Vhl, Adora2a, Anapc4, Gulo, Mab21l2,
Tnfsf11, Iqck, Etv3, Olfm3, Bicdl2, Smarcd3, Wnk1, Dnajc7, Banf1, Drc3, Nmt1, Stom, Akap8l, Dip2a, Upf1, Ube2s, Ddx18, Ccna2, Cox15, Neto1, Mkx, Camk1, Frs2, Ndufaf2, Gata5

Transcription factor: Epop (elongin BC and polycomb repressive complex 2 associated protein)
